Disease: platelet-type bleeding disorder 15
Species: Danio rerio
Database: Alliance of Genome Resources disease annotations
Description: A blood platelet disease characterized by autosomal dominant inheritance of macrothrombocytopenia with little or no bleeding tendency and normal in vitro platelet function that has material basis in heterozygous mutation in the ACTN1 gene on chromosome 14q.
Identifier: DOID:0111053
Synonyms: BDPLT15; Bleeding disorder platelet type macrothrombocytopenia; MACROTHROMBOCYTOPENIA, AUTOSOMAL DOMINANT, ACTN1-RELATED
Parent terms: is a autosomal dominant disease; is a thrombocytopenia; is a blood platelet disease; is a Inherited Blood Coagulation Disease; is a Hemorrhage
Evidence codes: IEA electronic annotation

Associated genes (1):
- actn1 (actinin, alpha 1): implicated via orthology, IEA based on ACTN1 (Hsa)
